Relations of Homo sapiens KCNMB3 in curated interaction databases, through Pathway Commons

KCNMB3 interacts with ABCB9 (BioGRID) [PMID 33961781]; ABCC10 (BioGRID) [PMID 33961781]; ABCD4 (BioGRID) [PMID 33961781]; ADCK2 (BioGRID) [PMID 33961781]; ADCY3 (BioGRID) [PMID 33961781]; ADCY6 (BioGRID) [PMID 33961781]; ALG11 (BioGRID) [PMID 33961781]; ANO6 (BioGRID) [PMID 33961781]; ARV1 (BioGRID) [PMID 33961781]; ATP11C (BioGRID) [PMID 33961781]; ATP12A (BioGRID) [PMID 33961781]; ATP13A2 (BioGRID) [PMID 33961781]; ATP2A3 (BioGRID) [PMID 33961781]; ATP7B (BioGRID) [PMID 33961781]; ATP8B2 (BioGRID) [PMID 33961781]; BTN2A2 (BioGRID) [PMID 33961781]; CGRRF1 (BioGRID) [PMID 33961781]; CNNM1 (BioGRID) [PMID 33961781]; CTDNEP1 (BioGRID) [PMID 33961781]; ENTREP3 (BioGRID) [PMID 33961781]; ESYT1 (BioGRID) [PMID 33961781]; FZD2 (BioGRID) [PMID 33961781]; KCNJ12 (BioGRID) [PMID 33961781]; KCNJ8 (BioGRID) [PMID 33961781]; LCLAT1 (BioGRID) [PMID 33961781].
KCNMB3 interacts with LRRC8E (BioGRID) [PMID 33961781]; LTN1 (BioGRID) [PMID 33961781]; MTARC1 (BioGRID) [PMID 33961781]; NCAPD2 (BioGRID) [PMID 33961781]; NCAPG (BioGRID) [PMID 33961781]; NCAPH (BioGRID) [PMID 33961781]; PDE3B (BioGRID) [PMID 33961781]; PDZD8 (BioGRID) [PMID 33961781]; PIGA (BioGRID) [PMID 33961781]; POMGNT1 (BioGRID) [PMID 33961781]; SERPINE2 (BioGRID) [PMID 33961781]; SLC12A4 (BioGRID) [PMID 33961781]; SLC12A6 (BioGRID) [PMID 33961781]; SLC27A3 (BioGRID) [PMID 33961781]; SLC27A6 (BioGRID) [PMID 33961781]; SLC44A1 (BioGRID) [PMID 33961781]; SMPD2 (BioGRID) [PMID 33961781]; STARD3 (BioGRID) [PMID 33961781]; TAP2 (BioGRID) [PMID 33961781]; TMEM120A (BioGRID) [PMID 33961781]; TMEM39A (BioGRID) [PMID 33961781]; TMEM94 (BioGRID) [PMID 33961781]; TYW1 (BioGRID) [PMID 33961781]; UBE4A (BioGRID) [PMID 33961781]; UPK3BL1 (BioGRID) [PMID 33961781].
KCNMB3 interacts with XYLT2 (BioGRID) [PMID 33961781]; ZMPSTE24 (BioGRID) [PMID 33961781].